dystrophic
Homo sapiens, Harmonizome dataset GeneRIF Biological Term Annotations

Set type: biological term
Association: gene-biological term associations from literature-supported statements describing functions of genes
Measurement: association by literature curation

Genes (52):
DMD, PROM1, ITPR3, PLP1, SLCO1B3, IGFBP3, FGF2, BACE1, LAMC1, LAMB1, ITPKB, TGFB1, FKTN, ITPR2, SERPINE1, LAMA1, CYP2E1, DCN, BGN, HMGB1, HTT, ITGA7, P2RX4, PLAU, TGM2,
PRNP, MBNL1, APP, COL1A1, COL7A1, TARDBP, EMD, CTHRC1, LRRK2, RTN3, PLAUR, NDRG2, UBQLN1, DYSF, CLSTN3, CREBBP, SARS2, CYP1A1, CDKN2A, HGF, MMP1, CLCN1, CDH11, COL6A6, MYH10,
TP53, LMNA
